# far-red light photoreceptor activity

Organism: Arabidopsis thaliana
Source: Gene Ontology annotations
Aspect: molecular function
Evidence codes: IBA biological aspect of ancestor; IDA direct assay; IMP mutant phenotype

The function of absorbing and responding to electromagnetic radiation with a wavelength of approximately 730nm. The response may involve a change in conformation.

Genes annotated directly (5):
- PHYA (phytochrome A): enables, IMP PMID:21969386; IBA
- PHYB (phytochrome B): enables, IDA PMID:23321421; IBA
- PHYC (phytochrome C): enables, IBA
- PHYD (phytochrome D): enables, IBA
- PHYE (phytochrome E): enables, IBA

Identifier: GO:0031516
Parent terms: is a red or far-red light photoreceptor activity
